increased apoptosis in trunk
Xenopus laevis, Xenbase phenotype annotations

An increased occurrence of apoptotic process in trunk.

Identifier: XPO:0133943

Genes whose perturbation gives this phenotype (4):
- xbp1.L (X-box binding protein 1 L homeolog): morpholino injection PMID:33098302
- rbm38.S (RNA binding motif protein 38 S homeolog): mRNA injection PMID:22261149
- rbm38.L (RNA binding motif protein 38 L homeolog): mRNA injection PMID:22261149
- xbp1.S (X-box binding protein 1 S homeolog): morpholino injection PMID:33098302
